Term: ICD10:H52
Species: Homo sapiens
Database: DISEASES (Jensen lab), knowledge channel; confidence from 1 to 5

Genes annotated directly: confidence 5, MedlinePlus (11):
ARR3, CHN1, LRPAP1, MAFB, MFRP, P4HA2, PRIMPOL, PRSS56, SCO2, SLC39A5, ZNF644
